Cerrophidion godmani: curated Gene Ontology annotations
Source: UniProt-GOA
Evidence codes: EXP inferred from experiment; ISS sequence or structural similarity

extracellular region (cellular component, GO:0005576)
- P0DQP7 (Phospholipase A2 inhibitor CgMIP-I): located in, EXP PMID:10698689
- P0DQP6 (Basic phospholipase A2): located in, EXP PMID:10698689
- Q6EER5 (Basic phospholipase A2 Ceg-N6): located in, EXP PMID:15032748
- P81165 (Basic phospholipase A2 homolog GodMT-II): located in, EXP PMID:10698689; located in, EXP PMID:9659381
- Q8UVU7 (Basic phospholipase A2 homolog Pgo-K49): located in, EXP PMID:11594738
- P0DQP8 (Phospholipase A2 inhibitor CgMIP-II): located in, ISS

A2-type glycerophospholipase activity (molecular function, GO:0004623)
- P0DQP6: enables, EXP PMID:1524423
